GO term: regulation of supramolecular fiber organization
Species: Aspergillus nidulans FGSC A4
Database: Gene Ontology annotations
Description: Any process that modulates the frequency, rate or extent of supramolecular fiber organization.
Identifier: GO:1902903
Parent terms: is a regulation of cellular component organization
Regulates: regulates supramolecular fiber organization
Child terms with annotated genes: regulation of microtubule polymerization (2); regulation of actin filament organization (19); negative regulation of supramolecular fiber organization (9); positive regulation of supramolecular fiber organization (8)
Aspect: biological process
Evidence codes: IEA electronic annotation

Genes annotated directly (1):
- stu1: involved in, IEA

Further genes annotated to more specific terms (21):
- ANIA_04919 (actin-related protein 2/3 complex subunit 5 family protein)
- capA (adenylate cyclase-binding protein)
- ANIA_06341 (coronin)
- ANIA_07587 (uncharacterized protein)
- ANIA_11139 (uncharacterized protein)
- pfy1 (profilin)
- ANIA_06908 (FHA domain protein)
- nap1 (histone chaperone NAP1)
- sho1 (osmosensor SHO1)
- cap1
- ANIA_05778 (WD40 repeat domain-containing protein)
- ANIA_10942 (WD40 repeat domain-containing protein)
- ANIA_01306 (gelsolin family protein)
- ANIA_00184 (GMF family protein)
- rho3 (Rho family GTPase RHO3)
- ANIA_10478 (uncharacterized protein)
- ANIA_00837 (putative gelsolin repeat protein)
- ANIA_07289 (twinfilin)
- ANIA_01462 (cytoskeletal protein-binding protein SLA1)
- cap2 (F-actin-capping protein subunit beta)
- ANIA_02756 (protein slaB)
